GO Biological Process Annotations
Organism: Homo sapiens
Source: Harmonizome
curated annotations of genes with biological processes

spinal cord oligodendrocyte cell fate specification: ASCL1, NKX2-2, OLIG2
  The process in which a cell becomes capable of differentiating autonomously into an oligodendrocyte in an environment that is neutral with respect to the developmental pathway. (Gene Ontology, GO_0021530)
activation of mapk activity involved in innate immune response: ADAM8, NOD2
  Any process that initiates the activity of the inactive enzyme MAP kinase in the context of an innate immune response, a defense response mediated by germline encoded components that directly recognize components of potential pathogens. (Gene Ontology, GO_0035419)
branch elongation involved in salivary gland morphogenesis: FGF10, FGFR2
  The differential growth of the salivary branches along their axis, resulting in the growth of a branch. (Gene Ontology, GO_0060667)
positive regulation of leukotriene production involved in inflammatory response: SERPINE1
  Any process that increases the rate, frequency or extent of the synthesis or release of any leukotriene following a stimulus as part of an inflammatory response. (Gene Ontology, GO_0035491)
regulation of chorionic trophoblast cell proliferation: ACVR1C, FZD5, NODAL
  Any process that modulates the frequency, rate or extent of chorionic trophoblast cell proliferation. (Gene Ontology, GO_1901382)
modulation of programmed cell death in other organism: BAD, BCL2L1, BCL2L11, SERPINB9
  A process in which an organism modulates the frequency, rate or extent of programmed cell death in a second organism. (Gene Ontology, GO_0044531)
cardioblast migration to the midline involved in heart field formation: MESP1
  The orderly movement of a cardioblast toward the midline to form the heart field. A cardioblast is a cardiac precursor cell. It is a cell that has been committed to a cardiac fate, but will undergo more cell division rather than terminally differentiating. (Gene Ontology, GO_0060975)
neural crest cell migration involved in autonomic nervous system development: NRP1, PHOX2B, SEMA3A, SEMA3F
  Any neural crest cell migration that is involved in autonomic nervous system development. (Gene Ontology, GO_1901166)
positive regulation of metanephric ureteric bud development: BASP1, WT1
  Any process that activates or increases the frequency, rate or extent of metanephric ureteric bud development. (Gene Ontology, GO_2001076)
regulation of dna topoisomerase (atp-hydrolyzing) activity: PLSCR1, SETMAR, UHRF1
  Any process that modulates the frequency, rate or extent of DNA topoisomerase (ATP-hydrolyzing) activity. (Gene Ontology, GO_2000371)
auditory receptor cell fate commitment: JAG2, NOTCH1, RBPJ
  The process in which the cellular identity of auditory hair cells is acquired and determined. (Gene Ontology, GO_0009912)
positive regulation of epithelial cell proliferation involved in wound healing: JAML, B4GALT1, FGF10, FZD7, MMP12, WNT7A
  Any process that activates or increases the rate or extent of epithelial cell proliferation, contributing to the restoration of integrity to a damaged tissue following an injury. (Gene Ontology, GO_0060054)
positive regulation of pinocytosis: ACTN4, ANKFY1, AXL, PPT1
  Any process that activates, maintains or increases the rate of pinocytosis. Pinocytosis is the process in which cells take in liquid material from their external environment; literally 'cell drinking'. Liquid is enclosed in vesicles, formed by invagination of the plasma membrane. These vesicles then move into the cell and pass their contents to endosomes. (Gene Ontology, GO_0048549)
response to molecule of fungal origin: BTK, SYK, TLR2
  Any process that results in a change in state or activity of an organism (in terms of movement, secretion, enzyme production, gene expression, etc.) as a result of a stimulus by molecules of fungal origin such as chito-octamer oligosaccharide. (Gene Ontology, GO_0002238)
positive regulation of type iv hypersensitivity: ZP3
  Any process that activates or increases the frequency, rate or extent of type IV hypersensitivity, a type of inflammatory response. (Gene Ontology, GO_0001809)
negative regulation of alpha-beta t cell proliferation: BTLA, VSIR, CBLB, ITCH, TNFRSF14, XCL1
  Any process that stops, prevents, or reduces the frequency, rate or extent of alpha-beta T cell proliferation. (Gene Ontology, GO_0046642)
positive regulation of kidney smooth muscle cell differentiation: SHH
  Any process that activates or increases the frequency, rate or extent of kidney smooth muscle cell differentiation. (Gene Ontology, GO_2000358)
regulation of receptor localization to synapse: STX7
  Any process that modulates the frequency, rate or extent of receptor localization to synapse. (Gene Ontology, GO_1902683)
protection of dna demethylation of female pronucleus: DPPA3
  The protection of the maternal genome from DNA demethylation in the zygote following fertilization. (Gene Ontology, GO_0044726)
positive regulation of nucleotide-binding oligomerization domain containing 2 signaling pathway: PELI3, TLR4
  Any process that activates or increases the frequency, rate, or extent of the nucleotide-binding oligomerization domain containing 2 (NOD2) pathway. (Gene Ontology, GO_0070434)
regulation of canonical wnt signaling pathway involved in controlling type b pancreatic cell proliferation: SFRP1, WNT3A
  Any process that modulates the frequency, rate or extent of canonical Wnt signaling pathway modulating the rate or frequency of pancreatic B cell proliferation. (Gene Ontology, GO_2000079)
positive regulation of transforming growth factor beta2 production: ATF2, WNT11
  Any process that activates or increases the frequency, rate, or extent of production of transforming growth factor-beta2. (Gene Ontology, GO_0032915)
vegf-activated neuropilin signaling pathway involved in axon guidance: NRP1
  Any VEGF-activated neuropilin signaling pathway that is involved in axon guidance. (Gene Ontology, GO_1902378)
membrane depolarization during sa node cell action potential: ANK2, CACNA1D, SCN5A
  The process in which SA node cardiac muscle cell membrane potential changes in the depolarizing direction from the negative resting potential towards the positive membrane potential that will be the peak of the action potential. (Gene Ontology, GO_0086046)
regulation of cell proliferation involved in embryonic placenta development: NRK
  Any process that modulates the rate, frequency, or extent of cell proliferation involved in embryonic placenta development. (Gene Ontology, GO_0060723)
protein localization to juxtaparanode region of axon: CNTNAP2, EPB41L3, NFASC
  Any process in which a protein is transported to, or maintained at, the juxtaparanode region of an axon. (Gene Ontology, GO_0071205)
membrane depolarization during bundle of his cell action potential: SCN5A
  The process in which bundle of His cardiac muscle cell membrane potential changes in the depolarizing direction from the negative resting potential towards the positive membrane potential that will be the peak of the action potential. (Gene Ontology, GO_0086048)
regulation of inner ear receptor cell differentiation: ATOH1, DLL1, HES1, HES5, HEY2
  Any process that modulates the frequency, rate or extent of inner ear receptor cell differentiation. (Gene Ontology, GO_2000980)
positive regulation of polarized epithelial cell differentiation: AHI1, NUMB
  Any process that activates or increases the rate or extent of polarized epithelial cell differentiation. (Gene Ontology, GO_0030862)
negative regulation of tyrosine phosphorylation of stat5 protein: CAV1, NF2, PTPN2
  Any process that stops, prevents, or reduces the frequency, rate or extent of the introduction of a phosphate group to a tyrosine residue of a Stat5 protein. (Gene Ontology, GO_0042524)
